Chylomicron Remodeling R-HSA-8963901
Homo sapiens, Enrichr library Reactome 2022

Set type: genes taking part in a curated pathway
Resource: https://reactome.org/download-data

Genes (9):
APOE, APOC2, APOA4, APOB, APOC3, GPIHBP1, LPL, APOA5, APOA1
